Vestipitant
Homo sapiens, DSigDB

Evidence: ChEMBL activity

Targets (1):
- TACR1 (tachykinin receptor 1)
